H3K4me1 ES-E14 mm9
Mus musculus, Enrichr library ENCODE Histone Modifications 2015

Set type: genes marked by a histone modification in a cell type, from ChIP-seq
Resource: http://genome.ucsc.edu/ENCODE/downloads.html

Genes (2411):
Itga3, Syne3, Rhbg, Nr1h3, Soat2, Ywhae, Gbp3, Mctp2, Mcoln2, Tmem54, Engase, Spata4, Zfp612, Mael, Tcf20, Acbd7, Acat3, Ankrd39, S100a11, Ccdc116, 4933411K16Rik, Dsc2, Ccdc169, Nipal2, Rec8,
Ccdc178, Elovl5, Slc2a7, Ppp2r5b, Myl9, Gm6194, Them7, Papolb, Fbxo32, Fam162b, Trim9, Hopx, Trex1, Cnrip1, Lingo3, Atp8b1, Vil1, Ptgis, Duox2, Rnase1, Prelid2, Bdnf, Tkfc, Mir2137, Arhgap18,
Ctsc, Il6, Cavin3, Tmem238, Agrp, Osmr, Dolk, Tsc22d3, Upb1, Zfp385b, 4930478L05Rik, Pld1, Mt2, Epb41l1, Zfp641, Baiap2l2, Emp1, Emilin2, Ttpal, Cfap263, Olfml3, Tac4, Bcam, Comp, Mir326,
Ltbr, Hnrnpab, Nfkbiz, Drc3, Kcna2, Mir5114, Pdgfb, Klhdc8a, Pfdn4, Nradd, Hspa1l, Syne1, Meikin, Urah, Sorbs2os, Gjb3, Zfp9, Mtarc1, Rab11fip1, Mir302a, Cacng2, Fbxo6, Add3, Rnps1, Telo2,
Ly6g6e, Gpaa1, Eif4a2, H1f6, Itga4, Chrd, Zcchc13, Alkal1, Grb7, Tex46, Zfp667, 4930524B15Rik, Nipal1, Fgf11, Fgfbp1, Pde4c, Mideas, Tirap, Parp10, Faiml, Ttll9, Apobec2, Slc25a31, Tk1, Rnd2,
Mtmr11, Syngr2, Suox, Caskin1, Zfhx4, Nxph1, Dhrs7, Ppp4r1, Angpt4, Trpv4, Myh13, Mgat4f, Ltbp4, Hdac6, Cartpt, Mir345, Ghsr, Kcnq1, Rab19, Mir23a, Epo, Cntnap2, Idh3g, Cabyr, Abcg2,
Slc43a1, Pmel, Cfap74, Hnrnpf, Ap1m2, Rab36, Ago2, Serpinb9, Clstn1, Cib2, Nbeal2, Boc, Tekt3, Spesp1, Tnfrsf4, Slc37a4, Kdm6b, Alg13, Nme8, Tom1l1, Mia2, Rbp7, Sun3, Krt7, Irf4,
Fancd2os, Snord17, Phactr1, Arfgap3, Gna15, Kat2b, Spata45, Src, Mir1897, Mir100hg, Niban1, Smoc2, Il11ra1, Usp44, Paqr6, 3300002I08Rik, Kcne1, Chat, Mtus2, Brpf3, Snx30, Mdfic, Mir1953, Smim17, Uncx,
Nrg3, Noto, Odf4, Flii, Mlx, Adam1a, Chmp4b, Pbx2, Slc51a, Arid3c, Fam20a, Zmynd15, Plpp7, Rrp8, Krt10, Crmp1, Lypd4, Snora2b, Rasal1, Lpar2, Foxp2, Fsip2l, Lrmda, Bik, Npy1r,
Tradd, Ebi3, Asb4, Lama4, Pramel1, Dzip1, Maged2, Ly86, Atp8b5, Echdc3, Cbln4, Lhx4, Cacng5, A930019D19Rik, Hormad2, Ifitm5, P2rx7, Taf7l2, Fetub, Rasl12, Il6ra, Snrnp25, 9530036O11Rik, Pias2, Rhbdd3,
Acvr1c, Zfp572, Pla2g3, Gm11992, Psmb11, Aktip, Prr14l, Nudt16, Thbs2, Sult2b1, Mt3, Mindy4, Cdh11, Fes, Mir1906-2, 4833428L15Rik, Nup210l, Pou5f2, Prss40, S100a1, Plaur, Fcna, Fbxw10, Gm19705, Gal3st1,
Hacd3, Mir1894, Daglb, Sgcd, Zfp346, Drgx, Gnas, Gbp2, Stmn1-rs1, B230312C02Rik, Terb2, Lypd1, Lims2, Syt8, Tbx3, Zbtb12, Palm3, Ttc38, Mir20a, Marchf10, Rarg, Chrna1, Nr1d1, Efcab10, Nfya,
Anxa6, AI463170, Zfp457, Cdcp1, Lrtm1, Eef1a2, Rbakdn, Mir615, Syt3, Slc16a13, Prrt3, Gyg1, S100a14, Prkag2, Nrxn1, Sv2a, Pmis2, Krt16, 2700070H01Rik, Crot, Stard13, Rbm44, Cnpy1, Fat4, E230025N22Rik,
Cibar2, Hspb7, Sptbn2, Fgf5, Ackr3, Lcp1, Rrad, Mir302d, Aadacl3, A630012P03Rik, Ppp1r21, Itga10, Vstm2b, 1700092C10Rik, Fam107a, Pls1, Nsg2, Cmtm7, Ccdc24, Pde1c, Ca3, Oard1, P4ha2, Acsl5, Nlrp12,
Trak1, Syna, Tdrkh, Arhgef15, Rab5a, Ca7, Gm6994, Prkar2a, Fam234b, Mllt11, Clstn3, Antxr2, 1700020N01Rik, Morc1, Sel1l3, Ddost, Oacyl, Has2, Atl2, Prrc1, Ecscr, Slc60a2-ps1, Tsx, Arsj, Magt1,
Fmo5, Pnpla7, Tspyl3, C1qtnf4, Scnn1g, Csn3, Pdha1, Gnl3l, Gstm6, Cxcl17, Hspbp1, Spag17, Mapkbp1, Usp24, Pank3, Sv2c, St8sia5, Ifngr2, Hlx, Plaat5, Atg9b, Tbx3os1, Noxa1, Lama3, Xpnpep1,
Kctd4, Sox1ot, Ccdc121rt3, Mylpf, Crnn, Cd2ap, Fam81a, Txnrd2, Capn12, Ptgfrn, Nol3, Lrrc52, Wdr27, Oas1a, Klhl23, Drc5, Sypl2, Nkx2-9, Arhgef40, Usp42, 4930528D03Rik, Diras1, Adgrf5, Shc4, Npr2,
Pla2g1b, Syne4, Gal3st4, Traf1, Ca12, Stat5a, Dmrtc2, Eif4e, Adam2, Dusp1, Spata31, Daw1, Tspo, Spsb4, Rad9a, Gbgt1, Tmem98, Gm5878, Fbxo41, Mir18, Rtl8c, Usp34, Gjb6, Trim63, Gm10390,
Mir202, Stk38, Arhgap24, Usp49, Zfp763, Cryge, Efemp2, Fam110d, Mmrn2, Chrnb2, Hadh, Cog8, Heyl, Reps2, Art1, Mpp2, Rbm20, Tmem131, Ptgs2os, Gpr176, Stat5b, Tgm3, Scml2, Hpse, Sdc3,
Lrrk2, Lipg, Ankrd60, Slc22a14, 4933431E20Rik, Clk4, Sec14l2, Ubash3b, Nr0b2, Thtpa, Gtsf1, Mir3109, Dmgdh, Mir425, Ephb4, Zpbp2, Plat, Psme4, 4930526L06Rik, Zfp422, Krt80, Or2b11, Inpp5b, Entpd2, Gm14204,
Zfp81, Cfp, Zfp341, Cped1, Trim54, Gm20063, Clu, Ripk3, Clic5, Slc18a2, Cacna1g, Altre, Svep1, Grip2, Mir1981, Aym1, Mir19b-1, Armc2, Def6, Dipk2a, Bmp4, Rapgef4, Calhm2, Il17c, Gmppa,
Tubg2, Yipf1, Mir718, Gpat3, Mir1931, Ptpn22, Foxa3, Dmrt1, BC021891, Hdhd3, Acsbg2, Mks1, Akap5, 1700121N20Rik, Hvcn1, Stra6l, Chst5, Tubb3, Pon3, Matn2, Fgf1, Nox4, Septin8, Stox1, Tppp3,
Msgn1, Nsd1, Gabrb2, Gabrb3, Thg1l, Smim33, Hnf4a, Rnasel, Marchf11, Rab30, Pik3ap1, I730028E13Rik, Trim25, Ston2, Mir193b, Emx2os, Dyrk4, Npy2r, B230217O12Rik, Fam169a, Smc1b, Deup1, Nif3l1, Gm16894, Helz2,
Sec14l4, Cadm1, Ccdc81, Tmem240, Camk1, Cc2d2a, 1700092E19Rik, Drc11, 1700028K03Rik, Pygl, Mir302b, Msl3l2, H2bc1, Nid2, Kcnk18, Tnfsf9, Cyp2j12, Grid2, Hsd17b11, Fhip2a, Lzts2, Hgsnat, Gdnf, Dao, Gmip,
Gpsm3, Dmrta2, Aebp2, Rnf215, Tmem120b, Cox7a2l, Smpd1, Smim43, Gm7904, 4930449E18Rik, Stk10, Flot2, Afmid, Eogt, Pdgfd, Sorcs3, Flt1, Agbl3, Gpx7, Tef, Calhm5, 1700125H03Rik, Cox8c, Klhdc7b, Prss36,
Tmem45a, Fkbp11, Aebp1, Cpm, Mnt, Tom1l2, E130018N17Rik, Rufy1, Rpl10a, Myo18a, Gchfr, Mir499, 1700012B09Rik, Chst13, Kcns1, Adgra1, Hoxa11, Dtx1, Atp6ap2, Anxa3, Wwc1, Rsph1, Mir34a, Nfatc2, Cfap157,
Tmem132a, Pfn3, Pccb, Mmut, Tmem176a, Zfp202, Cyp2c23, Elovl6, Mir671, 4833412C05Rik, Fam20c, Gm10046, H2-T10, Plpp2, Stac, Cftr, Pgpep1l, Ttpa, Tfip11, Nup188, Slc46a2, Cntn5, Trim68, Kdm5b, Mpv17l2,
Klk9, Hoxc12, Mtmr12, Scml4, Fbxo3, Ucma, Cd3e, Kcnj3, 4921533I20Rik, Fbxo17, Tmprss13, Zmynd8, Donson, Mme, Nupr1, Lyn, Ubald2, Aldh1l1, BC017643, Fam25a, Sqor, Grsf1, Mab21l4, Fam168b, Ina,
Mlana, Hdac10, Itgb1bp2, Krabd3, Cwh43, Carns1, Idh2, Irf2bpl, Col6a2, Gabrg1, Bicral, Mthfd2l, Efemp1, Rab6a, Gngt2, Rbm46, Stx4a, Serpinb8, Mapre3, Glp1r, Dkk1, 4930511M06Rik, Emilin3, Hspa12b, Arhgap33os,
Hspb3, Ppfia2, Mirt1, Lrp6, Sulf1, Ehf, Nckap5, Ifit1, Slfn9, Eif4e3, Scarletltr, Stub1, Ntn1, Mir365-1, Srrd, Capstert, Sdcbp2, Kyat1, Scube3, 1600010M07Rik, AI197445, Actl6a, Zfp740, A930016O22Rik, Ido2,
Lix1, Lrrfip1, Kif26b, Fgr, Rhbdl2, Zfp219, Spata22, Amph, Trim46, Btla, Foxa2, Platr10, Vps37c, Klc3, Tmem139, 1700060C20Rik, Thrsp, Chn1os3, Cplx1, Rfx8, Sptbn4, Scn3b, Frmpd1, Wdr5b, Plekhb2,
1700024G13Rik, Slc9b2, Alox12e, Micos13, D630003M21Rik, Glo1, Hydin, Asphd2, Kank3, Lrp2bp, Shisa4, Dglucy, 2410004I01Rik, Sgpp2, Grtp1, S1pr5, Ptgs2, Btbd2, 1700108J01Rik, Acsbg1, Asic3, Cimip6, Otop2, Zfr2, Iglon5,
Notum, Ndufb11b, Mycbpap, Ktn1, Qrfpr, Abcc8, Nudt3, Syce3, Fkrp, Nmu, Ckap4, Sugp1, Stpg1, 1700030A11Rik, Snora31, Ciao2b, Fbxo24, Asphd1, Spta1, Gm10415, Kat6b, Slc27a5, Spaca6, Prune2, Cyth4,
Rps10, Mir1199, Mtfr1, Erlin1, Qki, Sntg2, Gm9926, A630075F10Rik, Pkmyt1, Zfp36l2, Il23a, Prnd, Cyp4f13, Coq5, Rbp4, 0610005C13Rik, Uggt2, Tmem176b, Sbk2, Kcnd3, Lrat, Spats1, Chga, Comt, Pkdrej,
4933436E23Rik, Recql4, Ifi35, Abcb7, Dlx4, Kcnk2, Col15a1, Pyroxd2, Zxdc, Dnmt1, Gm3716, Alkal2, Vstm2l, Dnah1, Rp9, BC051019, Slc35d1, B9d2, Kat2a, Msc, Cpne2, Elobl, Zgpat, Zfp930, Lbx2,
Lhpp, Chmp2a, Pm20d1, Adora2a, Lhx5, Mtmr4, BC005537, Cimip1, Nlrp4f, Ctf1, Aspg, D930020B18Rik, Gm15910, Synrg, Prss50, Pomc, Dll1, Myl3, Gabrd, Wdr90, Gas2l2, Zfp280d, Macrod1, Gm4814, Aldoa,
1700030O20Rik, Gsta3, Mef2b, Ly96, Lim2, Adamts7, 4933417D19Rik, Rbm43, Cobl, Aifm2, 4933416M07Rik, Gcgr, Mnx1, Smpdl3b, Fbxl4, Mir142, Ect2, Vcan, She, 1700001L05Rik, 4930425O10Rik, Scgn, Cutal, Cdc42se1, Arhgap32,
Tbkbp1, Nt5e, Acsf3, Etv5, Ush1g, Nod2, Themis, Gstm3, Casp7, C1s1, Fbxw5, Col6a6, Gm14164, Vwa1, Bphl, Kcnrg, Ank2, Qng1, Loxl3, Prpsap2, P2rx6, Cd300e, Ccdc136, Accsl, Smpd5,
Nherf2, Eln, Tnni3, Thbs4, St6galnac4, Gsap, AU021092, Klk6, Tlcd4, Il20ra, Ccnjl, Gm4349, Ift54, Rgs8, Zfp773, Nr2e1, Dema1, Kif19a, Ptprn2, Mir3092, Irak1, Ppp2r5e, Gm973, Impdh1, Prss35,
Gne, Sfmbt1, Rab17, Garin1a, Cfap91, Rufy2, Insl6, Myl12a, Bean1, Ccn4, Fndc5, Gpx2, Batf3, Isg20, Gdap1l1, Gapvd1, Timp2, Pinlyp, Ptgr1, Ldb2, Rflna, Dram1, Mdc1, Zfp652, Nsmaf,
Nrip3, Gypa, Naaa, Cfap44, Fhdc1, Col7a1, G2e3, 1810019D21Rik, Gm5089, Eid3, Hs3st2, Neil1, Mir467f, Scnn1b, Tek, Tmem268, Hapln1, 1700028J19Rik, Kcnd2, Vstm5, Cbln2, Pak6, Tm7sf3, 6030468B19Rik, Sdk2,
D730050B12Rik, Vipr2, Upp1, Lyrm7os, Hpd, Nptxr, Dusp15, BC051142, Dmbx1, Man2b2, Plcxd1, Timd5, Emx2, Ifitm1, Ifitm2, 2810429I04Rik, 1700028D13Rik, 1700031A10Rik, Wdr54, Defb1, I730030J21Rik, Lrrc66, Slc8b1, Gad2, Scn9a,
Sox14, Tnfaip2, Fgf23, Col8a1, Tpbgl, Bola3, Osbp2, Col9a3, Cldn11, Rasef, 4930480G23Rik, Pgbd1, Aqp7, Ramp3, Sdr39u1, Dmpk, Ms4a10, Fam98c, Mccc1os, Frzb, Rps15a-ps4, Ttll8, Anxa2, Pnpla6, Mog,
Tfb1m, Kif16b, Anxa5, A830052D11Rik, Gm10789, Mfap5, Pafah1b1, Ank3, 9930014A18Rik, Fabp7, Ctsw, Rnf17, Dusp3, Mapk1ip1l, Nedd9, 4732491K20Rik, Abr, Degs2, Usp30, 4930405J17Rik, Zswim4, Abca14, Slc5a7, Tex12, Abhd12b,
Sema4b, Arap2, Gimap9, Ryr1, Hus1b, Dcc, Gna13, Oprm1, Btbd18, Slc25a4, Tesmin, Pygb, Fras1, Ntf3, Nefm, Septin12, 4931429P17Rik, Aadat, Nutm2, Ptpra, Hoxb9, Dok5, Gm16833, Osgin1, Alox5ap,
Cmbl, Sgsh, Txlng, Gsdma, Bcas3os1, Cdkl1, Radx, Foxred2, Senp3, Bdkrb2, Fibcd1, Tagln, Klc1, Tie1, Inpp5d, Fads3, Iqcf3, Xaf1, Pla2g10os, Ppp2r2b, Mir721, Myot, Dvl2, P2ry1, Cox7a2,
Rnase12, Coxfa4l2, Evpl, Mir5126, Stk32a, Prdm2, Top3a, Ggnbp1, RAB1, Cpxm1, Mcrip1, BC016579, Wscd1, Ern2, Zkscan16, 4930455C13Rik, Krt42, Xirp2, Tshz1, D330041H03Rik, Cdh5, A930011G23Rik, Prdx4, Phactr2, Gng8,
4930527F14Rik, Arhgdib, E130008D07Rik, Mir574, Fgd4, Rxrg, Slco2a1, Itgb2, Mtag2, Pdp2, Rnf13, Foxd3, Nptn, Pacc1, Cyp4v3, 2410137M14Rik, Lrch3, Piwil4, Slc50a1, Lrrc15, Zbtb32, Gm16702, Wbp2nl, Drc10, Rasd1,
Mir692-1, Ewsr1, Mir152, Mcrip2, Aass, Tlcd2, Cct4, Arl11, Rgs16, Zfp563, Serpine1, Gm5095, Ubxn10, Reg4, Tmem91, Nptx2, Atcayos, Brdt, Rnf152, Agpat4, Ms4a4d, 2900052N01Rik, Grb2, Mir128-2, Gipr,
Mir3074-2, Mgst1, 2810032G03Rik, Gata2, Adgrf3, Sacs, Dnah2, Gpx3, Vapa, Ppfia4, BC049762, Oxct2a, Mir191, 4930444P10Rik, Eif4ebp3, Slc35f3, Etnppl, Zfp677, Jmjd7, 2200002J24Rik, Akap8, Cav2, Popdc3, Tgfa, Irgm1,
Cd86, Mir877, Otx2os1, Wbp1, Gm11747, Tgm1, Kank1, Gtf2a1l, Srarp, 4930579G18Rik, Selenbp1, F11r, Mpg, Mrpl48, Lgalsl, Plcxd2, Tnfrsf1a, Wdr72, Extl2, Mthfsd, Plec, Topbp1, Sh2d4a, Epha8, Mfsd2b,
Hesx1, Ntng1, Topaz1, Gstm7, Gbp11, Slc30a2, Eng, Tspan11, Pygo2, 2210409E12Rik, Serpinb1a, Vsnl1, AW011738, Ephx2, Gast, Pnkp, D5Ertd605e, Cacng8, Mtcl1, Sh2d7, Clic1, Ankmy1, Cd82, Exoc3l4, Mir370,
Lax1, Slc29a1, Vat1, Aldh3b2, Fcer1g, Btbd9, Arhgef25, 5031425E22Rik, Prelid3b, Htr1b, Porcn, Gja5, Prr15l, Paqr5, AU015836, Tmprss3, Nrsn1, Cd2, Cdx1, Cplx3, Steap4, Tlr5, Pglyrp1, Naif1, Pdcl2,
Cd80, Gsta4, Nup160, 9330117O12Rik, Slc22a3, 2310001H17Rik, Meox2, Rims1, Rasl11a, Mir30d, Kazn, Cenpq, Ecel1, Rab6b, Eps8l1, Ggt7, Ccdc87, Rerg, Igll1, Nkx2-6, Slc39a2, Bhlha15, Ska2, Hnrnpm, Cd93,
Gm1123, Ccr10, E330017L17Rik, Sohlh2, Stard3nl, Slc26a5, Ramp1, 4930455B14Rik, Rgs14, Egflam, Tiam2, Mir125a, Ube2l6, Slc12a8, Glb1, Ndrg4, Gm10637, Notch4, Prdm8, Adamtsl5, Cfh, Nr2f1os, Krtap15-1, Prss39, Zglp1,
Ppara, Dnah10, Tvp23a, Rec114, Nos2, Mxra8, Satb1, Zfp697, Spmip3, Asns, Vmn1r1, Ccdc69, Cpne6, Dync2i2, Crct1, AU040972, Heatr6, Palmd, Gprc5c, Mark1, Lrrc38, Rit2, Marchf4, Pram1, Ticam1,
Nfe2, Gemin4, Nscme3l, Gulo, Batf2, Brcc3dc, Arhgef19, F2rl1, Cryga, Gsx2, 5330413P13Rik, Mir1956, Styxl2, Mir1900, Gm1653, Inf2, Gem, Adamts4, Ms4a13, Slc36a4, Cnppd1, Shisal2a, Mir3063, Lsamp, Platr26,
AI854703, Spaca4, Tnip1, Vwce, AB124611, Pcmtd2, Spata32, Spsb2, Hes7, Ccdc3, Ppp1r1b, Nppb, Dazl, Aicda, Stap2, Pcbp4, Clec11a, Trim44, Kcna4, Hic2, Loxhd1, Mir1839, Mir301, Renbp, Ffar4,
Mir99ahg, Dnajb13, 1700067K01Rik, Bloc1s5, Fads6, Lin28b, Mir677, Tmem213, Piwil2, Cyp2d22, Fryl, Neurog3, AW551984, Tnk1, Pnma2, Otud6a, Pkp3, Mir367, Nlrc3, Zfp532, Cfap161, Scara5, Cdh12, Pdzk1, Bex3,
Fam186a, Sfta3, Pamr1, Cyp7b1, Cd79a, Itgbl1, Mir200a, Klhl31, Acsf2, Wbp2, Retreg2, Slc45a3, 4931408D14Rik, Cd300lg, Snord19, Magee2, Osm, Tmem50a, Sstr3, Kif14, Prokr1, Ugt1a5, Slc25a35, Hrh2, Psat1,
Slc8a3, Slc25a36, Dnajb2, Timp1, Trim26, Ccl20, Cfap126, Ces1b, Il20rb, 4930563M20Rik, C1qtnf12, Col25a1, E030030I06Rik, Ier3, Tmem253, Mir22hg, Spata18, Henmt1, Rpl36, Setx, Il27ra, Hsd17b1, Trim15, Pde6a, Cldn23,
Msrb2, Cpne5, Nt5c3b, Ppp3r1, Prph, Speg, Mir3971, Hmgcs2, Tgfbr2, Dennd1c, 4930502E09Rik, Map3k4, Calm2, Entpd3, Srsf12, Ak8, Npas1, Gpr143, Lypla2, Pabpc6, Lmx1a, Unc80, Pcsk1n, Nobox, Mip,
Chst3, Gpt2, 1700102H20Rik, Cacnb2, Rps6kc1, Brd1, Lyrm1, Esyt3, Alox8, Rbms2, Pycr1, Tacc2, Nell1, Ednra, Itga11, Gramd2b, Syt4, Cxcl16, Zkscan1, Jph2, Gm20751, Cmtm3, Morc2b, Pla2g7, Mir27a,
Gm14812, Apbb1ip, Smcr8, Irgc, Izumo1, 5430440P10Rik, Inpp5e, Rnf227, Dus1l, Crb1, C1ql1, E130006D01Rik, Gpr165, Pak1, Cybrd1, Ggt6, Lrrc8e, Slc52a3, Kcnc2, G0s2, Msra, Tsix, Capg, Serpinb6c, Zfp428,
Tns3, B3gat3, Scn1a, Abi3, 2210416O15Rik, Spz1, Dkk2, Tbx15, Mir5108, AI854517, Tekt1, Slc22a20, Slc6a3, Il1rapl1, Ndufc2, Zfp128, Adamts12, Pld4, Fdx2, Cuedc2, Prr11, Sfxn3, Kcnh4, Alox15, Abhd15,
Myd88, Ube2k, Cd274, Spdyaos, 9230009I02Rik, Rftn2, Shisal1, Bcap29, Ston1, Tbc1d1, Gm11978, Fsbp, Msh6, Creb3l3, Tnfsf11, 2810433D01Rik, Lgi1, Phf10, Ddit4l, Ccdc158, Srpx, Cyb5r2, Bambi-ps1, Lamb3, Ugt1a6a,
Aloxe3, Ccdc180, Pou2f3, Drc1, Tceal5, Ccdc117, Map3k3, Far2, Commd7, Slco4a1, Tmem37, Pdk2, Mri1, Mirlet7g, Slc13a2os, Pak3, Abo, Dnajb5, Col22a1, Lefty1, Bltp3b, M1ap, Ceacam-ps1, Xpnpep2, Hspb8,
Lgals1, Tnfrsf8, Gm4827, 1110059E24Rik, Rbbp8, Csf3r, Cul7, Iqcm, Bpifb5, Rnf122, Trim65, Cox6b2, Tmem232, Suz12, Mir302c, Art4, Ankrd35, Eif4e1b, Mir1929, Kmt5b, Ccs, Tnfaip8l3, Cog1, Usp39, Wnt10b,
Gpsm1, Trpm4, Lbp, Nr2c2ap, Spmap1, Ssr4, Ch25h, S100g, Tubb5, Bco2, Pisd-ps2, Ppp1r3c, Nomo1, Crabp1, Lrrc23, Penk, Pdlim4, Hsf2bp, Bcan, Acsbg3, Ube2w, B3gat2, Rab34, Ropn1l, Mir153,
Abhd1, Arrdc5, Triml2, Pipox, 1810055G02Rik, Pacrg, 4930578M01Rik, Ywhaz, Uqcrb, Gas2, Serp2, Stx1b, Asb10, Tal2, Slc5a4a, Kank2, Art5, Mst1, Gfap, Mir130b, Igsf8, Mir301b, Mrgprf, Ttc22, Myf5,
Tbc1d22bos, Kcne5, Gng10, Gm7367, Apobec1, Gstm2, Cacng1, Unc45b, Tbx6, Nab1, Inhca, B3gnt3, 9130008F23Rik, Phf20, Mllt1, Stbd1, Prr29, Upk3bl, 1700072O05Rik, Plac8, Pitx2, Irf6, Sash1, Gm266, Atp6v1c2,
Ppp1r1a, Ttc34, Mpp4, Tcf21, Zfp286, Pim1, Pkp1, Kcnd1, Il17b, H2ac1, Cul3, Gm14858, Rara, Klhl34, 1700031P21Rik, Map4k2, Mylk2, Cacng7, Tmub1, Sdf2, Osr1, Rps28, Cebpzos, Rspo3, Wee2,
Msx3, Ric3, Ssc4d, Acss2os, P2rx5, Gm13629, Cox4i2, Kcnq2, Gpbar1, Baiap2, Wtap, Stambpl1, Cadps, Tbc1d24, A330048O09Rik, Rfc5, Snta1, A2m, Stpg4, Rnase9, Rhbdf2, Mir183, Gm525, Ldhb, Slc49a3,
Ccdc121, Pkn3, Atad5, Mir92-1, Atp2b2, Tbx10, Ogt, Ccdc152, Csf3, Pkd1l3, Brd4, Cpne7, Sh3tc2, 1700028B04Rik, Chpt1, Pacsin1, Apoc4, Fxyd7, Syce1, Unc5cl, Sez6l, Was, Crb3, C2, Bnipl,
Pantr1, Hoxb13, Erf, Cd200r1, MIR1940, Ly6g6d, Fggy, Ptgs1, Dcdc2b, Tll2, Mir205, Syde1, Pdzk1ip1, Sergef, Zc3hav1, Msln, Vps54, Kctd19, Defb42, Tapbp, Arhgef3, Rps6ka1, Arl6ip1, Gdpd2, Cyp4x1,
Mir148a, Cd300c, Rbm34, 4933401D09Rik, Odad3, Prickle3, Hoxd3, Atcay, Oxtr, Ncbp3, Mau2, Zfp526, Mchr1, Mir32, Mpzl2, Tfpi, Trpm2, Syndig1, Fbxl8, 1700003E16Rik, Fhl2, Ercc6, Map6d1, Dcun1d3, 5730409E04Rik,
Il15, Cln3, Bhmt2, Erap1, Nckipsd, Slc26a11, 1700096J18Rik, Rabep2, Uqcc6, Gabra4, Igfbp4, Kcnk9, Drc7, Gjd2os, Hnf4g, Pthlh, Nipa1, H2-T24, Angpt1, Myt1l, Npy4r, Tcim, Zfp598, Atoh8, Ano7,
Hddc3, Ifit1bl2, Gprin2, D930032P07Rik, Lhfpl3, Catsperd, Mir3082, 1700007J10Rik, Vsig2, Mir1192, Nanos3, Syce1l, Ldaf1, Camkk1, Ube2b, Grm8, Pla2g2c, BC055111, 4632427E13Rik, Prss42, AI413582, Dhrs11, Ednrb, Prss21, Defb36,
Rgs10, Krt83, C130026L21Rik, Ppp2r1a, Sstr5, Zfp57, Spp1, Sgpp1, Gpm6a, Gpr62, Rfx2, Ankrd55, Akap19, Aldh1b1, Serpinb9b, Gm16938, Aldh1a3, Fnbp1, Zfp169, Trpc4, D930007P13Rik, Cdrt4, Mir34b, Sumf1, 1700125G22Rik, 1600014C23Rik,
Smco2, Il3, Ppm1d, Tubb4a, Zfp956, Stk32b, Myzap, Vwa8, Frmd3, Tbcel, Slc67a1, Dhrs13, Kctd16, Rock2, Ppp2r2a, Scgb3a1, 4933411E08Rik, Tmem74b, Apob, Svop, Nip7, Ndufv3, Adcy4, Angptl4, Gstm5,
Tacr2, Trit1, Kmt2b, Ndufa7, Gstp1, Rdx, LOC666331, Gm19466, Rab27a, Zfp454, Gm7457, H2-K2, Fahd2a, Sting1, Snora74a, D230030E09Rik, Adam3, Eci3, Foxr1, Mief2, Txndc2, C1ql3, Mir182, Agbl2, 4930593C16Rik,
Tnc, Bcl2l2, Gstt3, Prxl2a, 1600012H06Rik, Tulp3, Ptrh1, Cryba4, Plcd4, Cntnap4, Cat, Cyp11a1, Cpxm2, Marcksl1-ps4, Cmpk2, Dennd2d, Zbtb33, Tefm, Ush1c, Tnfrsf11b, Tm4sf5, Zfp52, Cdkn3, Spmip4, Gdpd1,
Me3, Yy1, Dclk1, Nkx6-3, Mir1960, Slc1a2, Ankrd53, Kat6a, Kcns3, Scaf8, Pcdha7, Nxnl2, Cblc, Lenep, Nrros, Cdkl3, Hhipl1, Slc35d2, Gli2, Cntnap5c, Ddr1, Vdr, Cfc1, Clvs1, Srd5a2,
Aqp6, 2410021H03Rik, Kcnk12, AI467606, Elob, Ramacl, Fuca2, Amdhd1, Cfap90, Cabcoco1, Acat1, Lrrc8c, Tagln3, Tspan10, Mall, Mir96, H3f3a, Ebf2, Ifih1, Fxyd4, Evi5, Supt6, Pitpnm3, AU023871, Tmem45b,
Nsg1, Slc25a23, Gjd3, Frem3, Myo3a, Zfp516, Fam169b, Il17re, G6pc3, Mob2, Plekhm1, Klk7, Alas1, Stat6, Mmp2, Defb29, Slc37a2, Lrrc2, Gjd2, Glra1, Mir181d, Cd96, Tafa4, Zfp652os, Lamc2,
B230217C12Rik, Plppr1, Slitrk3, Cdca4, Slc24a5, Sp7, Zfp160, Galk1, Shank2, Birc7, Dok3, Itga2, BC033916, Syt13, Odad4, Axl, Snip1, Prrt1, Gm5134, Stra8, Pitpnm1, Adra1d, Fgf3, Cilp2, Tmsb4x,
Glod5, Matn1, Sctr, Lrrtm3, Ppp1r11, Gm20556, 4930473A02Rik, Rtkn, Cysltr1, C2cd4a, Il4i1, Pbp2, Fbp2, Rhot1, Mir19a, Cryba1, Plin3, Erln, Syngr3, Tex56, 1700019A02Rik, Elovl3, Crhr2, Slc6a20b, Avpi1,
Myo3b, Selplg, Pcdhac1, Krt222, Enpp3, Snord85, Rasgrp1, Snx31, Dleu7, Cahm, Ppp1r10, Nkx2-5, Vav1, Hoatz, Cxcl1, Alox12b, Arid3b, Fkbp14, Enpp5, Cer1, Rsph9, Tlr3, Lxn, Mir5046, Akna,
Cdk15, Ldhc, Snord2, Foxn2, Pip5k1b, Crygc, Adra1b, Slc9a9, 4933406J10Rik, Pxylp1, Arhgef38, Mrps18b, D630041G03Rik, Gpr68, Pmp22, Klf2, Mir24-2, Dgki, Cldn14, Plk3, Matr3, Esr2, Abcc3, BC030476, Mrps26,
Mir17hg, Gm19897, Scarf2, Mvb12b, Gjb5, 1810062G17Rik, Ly6e, Siglech, Eva1c, Snora47, Optn, Gm11468, Gstp2, Slamf9, Cd55b, Tnfsf13, L1cam, Rab3il1, Srf, Mir3093, Rsad1, Mocos, Rab11b, Rnf144b, Slc30a10,
Foxb2, Zfp580, Thsd7b, Gm10782, Snorc, Gm15179, Slc32a1, Shc3, Fgf17, Krt12, Prss38, Mgll, Ccdc8, P3h3, Kynu, Arhgef37, Cfap53, Bloc1s2, Krt79, Tmem204, Parvb, T2, Fgf2, Tspoap1, Mir704,
Snord1b, 2010310C07Rik, Hcrtr1, Mir5100, Tmprss4, Tmem221, Ly6k, Rrp36, Insc, Treml2, Otop3, Rigi, Arhgap27os3, Gbx2, Pter, Oplah, Fuom, Gm10640, Lingo2, Drc2, Fam178b, 4930523C07Rik, Asb13, Exph5, Sema6c,
Abhd17b, Batf, Tmppe, Jhy, 1700020N18Rik, Sowahd, Lhfpl5, AA986860, Kctd12b, Medag, Gdpd3, Tssk3, Hspb2, Adgra2, Ect2l, Cmklr1, Pdgfrb, Zfp180, Cxcl12, Cdh18, Mb, Fbxl16, Stk33, Sack1f, Limk1,
Npffr1, Rrp1b, Slc30a7, 6430571L13Rik, Hspa4, Fkbp1b, Cdk3, Hspb9, Frem1, Rab38, Neurog2, Cldn20, Tubgcp6, Chrm3, Grid2ip, Tmem80, Fasn, Fas, Col16a1, Slc27a6, Adamts19, Gal, Brf1, Tbx4, Wnt8b, Gm13031,
Dhcr7, Cthrc1, AA414768, Prodh2, Zfp30, Ebp, Stmnd1, Zfp217, Ckmt1, Adamtsl1, Tmem150c, Sct, Bgn, Spag6, Fabp5, Fastk, G630025P09Rik, Cxcl5, Slc45a2, Abcg4, 4933413J09Rik, D2hgdh, Klk1b22, Pde4dip, Purb,
Birc6, Mir181c, Stox2, Mir106b, Tmem255a, Metrn, Lefty2, Plppr4, Mir196b, Fam163b, Slc6a13, Zc3h12d, Gm9961, Mir22, Nhlrc1, Lrrc36, Prkcq, Nt5el, Spata24, Serpina3i, Ncs1, Ephx3, Lama1, Fam240a, Ddb1,
Chrna4, Slc19a3, Sds, Herc6, Serpinb5, Ifi30, Hmx3, Fam78a, Pcnx2
